SU 5416 BOSS
Homo sapiens, Enrichr library DSigDB

Set type: genes related to a drug: targets, kinase assay hits, perturbation signatures and literature links
Resource: http://tanlab.ucdenver.edu/DSigDB/DSigDBv1.0/

Genes (28):
- CFTR (CF transmembrane conductance regulator)
- MPHOSPH8 (M-phase phosphoprotein 8)
- MPL (MPL proto-oncogene, thrombopoietin receptor)
- TNNT2 (troponin T2, cardiac type)
- MCL1 (MCL1 apoptosis regulator, BCL2 family member)
- CHRM1 (cholinergic receptor muscarinic 1)
- PRG4 (proteoglycan 4)
- AVPR1A (arginine vasopressin receptor 1A)
- IDE (insulin degrading enzyme)
- AHR (aryl hydrocarbon receptor)
- APOBEC3F (apolipoprotein B mRNA editing enzyme catalytic subunit 3F)
- SENP8 (SUMO peptidase family member, NEDD8 specific)
- APOBEC3G (apolipoprotein B mRNA editing enzyme catalytic subunit 3G)
- USP1 (ubiquitin specific peptidase 1)
- EHMT2 (euchromatic histone lysine methyltransferase 2)
- PRMT1 (protein arginine methyltransferase 1)
- MCOLN1 (mucolipin TRP cation channel 1)
- YES1 (YES proto-oncogene 1, Src family tyrosine kinase)
- KCNH2 (potassium voltage-gated channel subfamily H member 2)
- DRD1 (dopamine receptor D1)
- DRD2 (dopamine receptor D2)
- TNNI3 (troponin I3, cardiac type)
- KDR (kinase insert domain receptor)
- GFER (growth factor, augmenter of liver regeneration)
- BCL2L1 (BCL2 like 1)
- MAPT (microtubule associated protein tau)
- TNNC1 (troponin C1, slow skeletal and cardiac type)
- NLRP3 (NLR family pyrin domain containing 3)
